Organism: Homo sapiens
Source: Harmonizome dataset DGIdb Drug Targets 2026
Set type: drug
Association: protein-drug associations by data aggregation and curation
Measurement: association by data aggregation

Genes (16):
NECTIN4, TUBA4A, TUBB2B, TUBA3E, TUBA3C, TUBB4A, TUBA1C, TUBB3, TUBB6, TUBB8, TUBA1B, TUBA1A, TUBB4B, TUBB2A, TUBB1, TUBB

Set: ENFORTUMAB VEDOTIN
Link: https://dgidb.org/results?searchType=drug&searchTerms=ENFORTUMAB VEDOTIN
